# Charcot-Marie-Tooth disease type 1B

Organism: Xenopus laevis
Source: Alliance of Genome Resources disease annotations
Evidence codes: IEA electronic annotation

A Charcot-Marie-Tooth disease type 1 that has material basis in heterozygous mutation in the gene encoding myelin protein zero (MPZ).

Associated genes (2):
- mpz.L (myelin protein zero L homeolog): implicated via orthology, IEA based on MPZ (Hsa)
- mpz.S (myelin protein zero S homeolog): implicated via orthology, IEA based on MPZ (Hsa)

Identifier: DOID:0110152
Synonyms: Charcot-Marie-Tooth disease, autosomal dominant, with focally folded myelin sheaths, type 1B; Charcot-Marie-Tooth disease, demyelinating, type 1B; Charcot-Marie-Tooth disease, slow nerve conduction type, linked to Duffy; Charcot-Marie-Tooth disease, type 1B, with focally folded myelin sheaths; Charcot-Marie-Tooth disease, type IB; Charcot Marie Tooth neuropathy, type 1B
Parent terms: is a Charcot-Marie-Tooth disease type 1; is a autosomal dominant disease
